Organism: Homo sapiens
Source: Harmonizome dataset HuGE Navigator Gene-Phenotype Associations
Set type: phenotype
Association: gene-phenotype associations by automated GWAS curation
Measurement: genetic association by text-mining

Genes (8):
- IL10 (interleukin 10)
- IL18 (interleukin 18)
- TNF (tumor necrosis factor)
- MMP8 (matrix metallopeptidase 8)
- IFNG (interferon gamma)
- F5 (coagulation factor V)
- IL6 (interleukin 6)
- TLR4 (toll like receptor 4)

Gene list: Endotoxemia
